EPO
Homo sapiens, Harmonizome dataset Guide to Pharmacology Protein Ligands of Receptors

erythropoietin. This gene is a member of the EPO/TPO family and encodes a secreted, glycosylated cytokine composed of four alpha helical bundles. The protein is found in the plasma and regulates red cell production by promoting erythroid differentiation and initiating hemoglobin synthesis. This protein also has neuroprotective activity against a variety of potential brain injuries and antiapoptotic functions in several tissue types. [provided by RefSeq, Jul 2008] (NCBI Entrez Gene Database, 2056)

Link: http://www.guidetopharmacology.org/GRAC/LigandDisplayForward?ligandId=2056
Set type: ligand (protein)
Association: receptor-ligand (protein) associations by expert curation
Measurement: association by literature curation

Genes (1):
EPOR
